Organism: Sus scrofa
Source: Gene Ontology annotations
Aspect: biological process
Evidence codes: IBA biological aspect of ancestor; IEA electronic annotation

Genes annotated directly (5):
- IL12A (interleukin 12A): involved in, IBA; IEA
- IL12B (interleukin 12B): involved in, IBA; IEA
- IL12RB2 (interleukin 12 receptor subunit beta 2): involved in, IEA
- JAK2 (Janus kinase 2): involved in, IEA
- TYK2 (tyrosine kinase 2): involved in, IEA

GO term: interleukin-12-mediated signaling pathway
The series of molecular signals initiated by interleukin-12 binding to its receptor on the surface of a target cell, and ending with the regulation of a downstream cellular process, e.g. transcription.
Identifier: GO:0035722
Synonyms: IL-12-mediated signaling pathway; interleukin-12-mediated signalling pathway
Parent terms: is a cytokine-mediated signaling pathway; part of cellular response to interleukin-12
